autosomal dominant intellectual developmental disorder 7
Mus musculus, Alliance of Genome Resources disease annotations

An autosomal dominant intellectual developmental disorder that is characterized by intellectual disability including impaired speech development, autism spectrum disorder including anxious and/or stereotypic behavior problems, and microcephaly and that has material basis in an autosomal dominant mutation of the DYRK1A gene on chromosome 21q22.13.

Identifier: DOID:0070037
Synonyms: autosomal dominant mental retardation 7; autosomal dominant non-syndromic intellectual disability 7; DYRK1A-RELATED CONDITION; DYRK1A-RELATED DISORDER; DYRK1A-RELATED INTELLECTUAL DISABILITY SYNDROME; DYRK1A syndrome
Parent terms: is a autosomal dominant intellectual developmental disorder
Evidence codes: IEA electronic annotation; TAS traceable author statement

Associated genes (1):
- Dyrk1a (dual-specificity tyrosine phosphorylation regulated kinase 1a): implicated, TAS (Dyrk1a<em1Kzy>) PMID:29223763 | implicated via orthology, IEA based on DYRK1A (Hsa)
